decreased circulating prolactin level
Mus musculus (genes given as human orthologs), Harmonizome dataset MPO Gene-Phenotype Associations

less than expected blood concentration of the hormone that stimulates milk secretion (Mammalian Phenotype Ontology, MP_0005121)

Link: http://www.informatics.jax.org/searches/Phat.cgi?id=MP:0005121
Set type: phenotype
Association: gene-phenotype associations from phenotyping studies of knockout mice
Measurement: association by various assays depending on phenotype

Genes (15):
- ADCYAP1 (adenylate cyclase activating polypeptide 1)
- CORT (cortistatin)
- ESR1 (estrogen receptor 1)
- IRS2 (insulin receptor substrate 2)
- LATS1 (large tumor suppressor kinase 1)
- LHX3 (LIM homeobox 3)
- MARK2 (microtubule affinity regulating kinase 2)
- NPC1 (NPC intracellular cholesterol transporter 1)
- NPEPPS (aminopeptidase puromycin sensitive)
- POU1F1 (POU class 1 homeobox 1)
- PRL (prolactin)
- PROP1 (PROP paired-like homeobox 1)
- SST (somatostatin)
- TRHR (thyrotropin releasing hormone receptor)
- UBE2Q1 (ubiquitin conjugating enzyme E2 Q1)
